# female genitalia development

Organism: Mus musculus
Source: Gene Ontology annotations
Aspect: biological process
Evidence codes: IEA electronic annotation; IMP mutant phenotype; ISO sequence orthology; ISS sequence or structural similarity

The process whose specific outcome is the progression of the female genitalia over time, from formation to the mature structure.

Genes annotated directly (6):
- Chd7 (chromodomain helicase DNA binding protein 7): acts upstream of or within, IMP (results in development of vagina) PMID:16207732
- Cyp19a1 (cytochrome P450, family 19, subfamily a, polypeptide 1): acts upstream of or within, IMP PMID:9618522
- Npr2 (natriuretic peptide receptor 2): involved in, IMP PMID:15572448
- Srd5a2 (steroid 5 alpha-reductase 2): involved in, IEA
- Stra6 (stimulated by retinoic acid gene 6): involved in, ISO
- Tbx3 (T-box 3): involved in, ISS; IEA; ISO

Further genes annotated to more specific terms (14):
Lrp2, Bax, Bak1, Fgf10, Trp63, Rbp4, Wnt5a, Mertk, Esr2, Esr1, Lhx1, Tacr3, Axl, Tyro3

Identifier: GO:0030540
Synonyms: female genital development
Parent terms: is a genitalia development; part of female sex differentiation
Child terms with annotated genes: female genitalia morphogenesis (3); vagina development (12)
